Cell type: Intestinal metaplasia cell, Stomach, Gastric Cancer
Species: Homo sapiens
Database: CellMarker 2.0
Papers: Single-cell analysis of gastric pre-cancerous and cancer lesions reveals cell lineage diversity and intratumoral heterogeneity. NPJ precision oncology 2022 (PMID 35087207)
Tissue: Stomach
Condition: Gastric Cancer

Marker genes (5):
- CDX1 (caudal type homeobox 1): experiment (PMID 35087207)
- CDX2 (caudal type homeobox 2): experiment (PMID 35087207)
- ENO1 (enolase 1): experiment (PMID 35087207)
- PGC (progastricsin): experiment (PMID 35087207)
- TFF3 (trefoil factor 3): experiment (PMID 35087207)
